GO term: negative regulation of mesenchymal cell proliferation involved in ureter development
Species: Macaca mulatta
Database: Gene Ontology annotations
Description: Any process that decreases the frequency, rate or extent of mesenchymal cell proliferation that contributes to the progression of the ureter gland over time. A mesenchymal cell is a cell that normally gives rise to other cells that are organized as three-dimensional masses, rather than sheets.
Identifier: GO:0072200
Parent terms: is a negative regulation of developmental process; is a negative regulation of multicellular organismal process; is a negative regulation of mesenchymal cell proliferation
Regulates: negatively regulates mesenchymal cell proliferation involved in ureter development
Aspect: biological process
Evidence codes: IEA electronic annotation

Genes annotated directly (1):
- BMP4 (bone morphogenetic protein 4): involved in, IEA
